Transcription factor: ZBTB7C (zinc finger and BTB domain containing 7C)
Species: Homo sapiens
Database: ChEA3 tissue library, circulatory
Content: genes co-expressed with the factor in samples of this tissue

Co-expressed genes (300):
CCN5, RP11-228G3.1, CLEC2A, FAT3, FLYWCH1P1, AC092718.1, GRPEL2P1, RP3-354N19.1, AIG1, OR2B7P, SBSN, AP000457.2, BRINP1, RP11-756P10.7, OR1N1, RP11-757O6.7, STON2, FAM90A6P, RP11-432M8.12, E2F3P2, OR10G5P, RP11-824M15.3, CYP19A1, HAO2, CDON,
RP11-379P1.4, KLF8P1, MMP27, BOD1P1, UBE2Q2P4Y, UBE2Q2P5Y, AOX1, PRKAG3, OR2A1, PPL, TOPORSLP, RP11-152F13.10, AC103563.7, OR2M1P, PHB1P21, OR5H7P, NR0B1, CTD-2547E10.3, RP11-408E5.6, IRX1, LGR6, DNM1P47, GPR79P, MTATP6P7, QRSL1P2,
OR13F1, ZSWIM1, ELOA3BP, RP11-702M1.2, PKD1L2, CYP4F23P, HMGN2P35, RP11-1H15.1, RP11-507K12.1, SPTBN4, FRRS1, TP63, RP11-37O16.8, IGKV2OR2-10, SP9, RP11-863N1.4, RPTN, SPATA20P1, GPR137C, RP11-439M15.1, ENPP7P1, RP3-455E7.1, OR13C4, RP11-403I13.4, AC005086.3,
SNURF, CH17-39B16.2, RP11-465I4.3, RP11-1236K1.8, YBX1P7, AC127070.1, KCNK15, OR4C49P, SLC1A6, TWIST1, HSD3B7, RP11-638L3.2, OR13E1P, NEK4P1, ENPP7P12, RP11-603K19.1, AC090625.1, AC003989.4, GLDN, PAMR1, TNNC2, RIMKLBP2, CACNA1G, RP11-395C17.1, SERPINB3,
PNMA8B, ELOBP4, GRIA3, ENPP2, TBX15, RP11-476I15.5, OR56B3P, RP11-458D21.5, RIMBP3, RP3-344J20.3, AC130360.8, RP11-506H20.2, SNX29P1, SLC9A9, EML2, HSPA1B, CTSK, ADAM24P, RP13-619I2.2, FAM106DP, CDC14B, PCDH18, TAS1R3, USP17L11, SDHAP1,
KCNJ12, RP11-644F5.12, ANK2, KANK2, RP11-113A11.3, OR5BJ1P, AC008171.1, RP11-231C18.3, RP13-39P12.2, RP11-432M8.3, RP11-498M14.2, AP004289.1, CTSL, RXFP4, RP11-420K14.2, RP11-347H15.1, OR52E1, AP002530.2, AKR1E2, KRT8P44, SLC2A5, RP1-62D2.4, KRT8P19, PLIN2, SLC27A1,
PRKG2, RP11-3B7.7, SERPINA7, TLN2, ACTG1P10, INMT, ROR2, MAB21L1, AF196972.3, RTL1, PCNPP4, KCND2, DRD1, AC002366.3, RP11-293K19.1, EEPD1, RP11-781M16.1, FGGY, LAMA1, IL36R, DPYD, CHI3L1, RP11-49K24.9, RP11-122G18.9, AC003005.4,
OR1H1P, RP11-108M11.3, AC012362.3, UQCRBP3, NMNAT1, HTR2B, PSG6, ADAM1A, CTSLP8, RP11-343C2.9, CSPG4P5, CTD-2535L24.2, EFCAB12, AC003989.3, RP11-367O10.1, RAB5CP1, DNM1, AC006195.2, RP11-822E23.4, RP11-175B9.2, RPS27P16, PDGFRB, AKAP8P1, SMYD3, OLFML1,
TMTC1, FZD1, BOC, PLEKHG6, GYPC, RP11-452D2.2, RP11-169K17.2, HTATSF1P2, NDUFA9P1, PSG10P, LCNL1, MTURN, VSTM4, EIF3KP1, UNGP3, CTB-159G17.4, RP13-580B18.2, LOXHD1, TPT1P10, AC130360.7, LSM1P2, HDAC1P1, TRPC6, RP11-616K22.1, AC023908.1,
RPL37P3, RP11-51L5.5, MCHR1, CYBRD1, FAIM2, RP13-13A3.1, KHDRBS3, RP1-66H9.1, PDZRN3, GAPDHP47, OR1L4, SERPINB4, RUBCNL, RP11-231C14.6, SLC35F5, RP11-548K12.2, TRIM2, PCBP3, RP11-432L12.1, CH17-248H7.3, FAM47E-STBD1, OR6L2P, PTGFR, RP11-60E8.4, SNX18P10,
RP1-179P9.3, HTR1DP1, KCND3, NEK10, RBM22P4, GH2, AC073850.6, IQCF2, TSHZ2, FAM90A14, SNX29, ICA1L, RP3-520B18.1, RP11-443F16.1, PTPRS, ALPL, MRPS16P3, MTND4P10, ASAP3, CDHR3, OR2A14, MARK2P13, RP11-491H9.3, CFD, FBXW7,
FAM20A, HAAO, PCDHA6, SERINC1, HSBP1P1, OR52B6, RP11-762B21.5, MTND5P5, ARMH4, ZNF75A, RP4-733B9.1, LSM1P1, CTC-344H19.6, RP11-95P9.1, RP11-432M8.2, ZNF418, RP4-654C18.1, ACTR3BP4, RP1-128O3.6, CLCA2, USP17L1, RP3-354N19.3, AC007312.3, NDUFB4P1, RP11-98J23.2
